Organism: Homo sapiens
Source: TFLink, small- and large-scale evidence (part 1 of 2)

Targets (7817):
TTLL10 ARRB2 PPP1R16B ZNF41 TACR1 BACH1 ASTN1 FNTA CDK16 RHOBTB3 PTBP3 CD58 DENND2A NFYC WIPF3 FGD3 BLMH DBF4 FGGY ARHGEF10L POM121C VRK3 SLC11A1 TRIP6 PIP5K1B
ITFG2 POGZ SULT1A2 MYO6 GPRIN3 ISL2 MACROH2A1 ASB6 MCF2 SLC25A15 NCS1 RNF180 USHBP1 CALHM3 SLC25A35 PGM1 AQP1 CARS1 C6orf15 MAPKAPK3 KCNH6 SNTA1 GRN SIRT5 GRSF1
PLXDC1 OAT UHRF1 OXER1 IMPDH1 TRAIP ZNF511-PRAP1 ZNF71 RMDN1 ADGRL1 PDIA2 TMOD3 TOR1AIP1 ZFP36L1 IL1RAP TREX1 MB ENTREP3 NUP62 RIMS2 PMP22 CNOT12 LAMTOR2 PIEZO1 TUT1
ARSI SSBP1 ATP13A3 BARHL1 NMNAT1 FBXO48 WDFY3 C9orf40 NSF MISFA MCF2L FUCA2 GPHA2 USP8 KRT16 GPC5 BMAL2 HACE1 NT5M SLCO1A2 SPRED1 ETV6 ENDOV UQCC5 SF1
COPZ1 TLX1 ERICH5 FGFR2 GCLC GANC EPS15L1 KDM1B SLC29A1 RILPL1 COL5A3 RTN1 HEATR5A DEUP1 GRIN2B UNKL SESN1 H4C1 FAM167A TNFRSF8 LAMA4 OSBPL5 SPATA20 DNAJB11 MLLT1
THSD7B TMEM263 HIVEP2 PEG10 ARHGAP10 LMTK1 YY1AP1 ACAA2 TRPC5 CKAP2L ZC3H7A FSCN2 CLDN23 TSGA10 SPMAP2 CDH10 C6orf118 WWC2 SUSD5 KCNH1 UBE2F-SCLY LDLRAP1 MFNG OPN1LW BCAM
USP4 DOCK11 SRGAP2 IL32 MYH7B TLE3 CD27 CHPF2 HPCA ZFP36L2 NFKBID TMCC3 NYAP2 NOP53 ROBO4 KCNA5 ACAP1 HMCES SYT1 FMNL1 RAB11FIP3 FLT3LG HMCN2 INPPL1 ARHGEF6
ITGA8 GFRA2 TEC ANKHD1 PACS1 XPOT ITGAE ADARB1 GLOD5 MRPL45 PDE11A GLIPR1L1 WNK1 SYT2 ZNF710 PCDH19 MTA3 ROBO3 TIMELESS SLC33A1 OSBPL7 NTRK3 ZNF565 SIGLEC5 SON
PAIP2B IFT74 RASGEF1A CD46 MLLT3 CFL2 ATF6B DFFB LRRK2 ACVR1 JUN OR4D10 MRPS15 RAD21L1 RPA3 CRTC3 SUOX DCAF5 BAHD1 NXNL2 ADAMTS9 NDUFA3 CUX2 CAPN15 VIPR2
ABRAXAS1 PPP1R36 RIIAD1 EDIL3 ZNF616 CDC42SE1 ANXA13 GPHRA SARS2 PTGR3 APP TMEM171 DERL1 SLC12A7 PINX1 GPR149 LGMN CACNA1E NKTR SUCO EMC6 PHF1 ARL6IP6 MBOAT7 EFNA3
DELE1 RGS9BP PTP4A1 SEPTIN7 AGPS ALDH5A1 PHLDA3 PPP1R12C NECTIN2 NT5C3A ISG20L2 TAPBPL EIF2AK4 IFITM3 MACF1 CHD5 DMAC2L CCNJL TPMT ZDHHC21 TMCC1 GNL3 TBCCD1 LRRC7 ASCC2
RBM4B DSC2 SEMA3F MAP3K8 MTMR9 BACH2 ANKFY1 CAPRIN2 RGMB SMPD1 RBM15B RASL10A CCDC126 IGFLR1 FCHSD2 THTPA SMPD4 BCL2L2 KCTD5 LRRC27 CLDN7 TYRO3 UBTF UFL1 GOLGA2
FBXO34 IP6K2 TOMM20L HDAC7 EIF2B5 SLC16A4 HSBP1L1 IL13RA1 SPAG9 FLT3 LPGAT1 FASTKD1 SP8 PSMC3IP IL23A APOA1 CTDSP1 ALKBH3 PIM1 KASH5 SELENOF LTBP4 CERKL ARF1 KDM8
XTBD1 FAM177A1 SLC41A2 DAPK3 UBN1 ZNF410 ZNF488 TP53I13 SCLT1 MRPL44 RABGAP1L GLRB GOSR1 TOR1B FAM169A SFXN1 KRTDAP SMIM29 CSRP2 SYCE1L CREM ELF4 TAAR9 RAB12 DIRAS1
SFMBT2 FOXO1 FSD1L MOB1B PPP3R1 CCS GATA2 KPNB1 CPNE8 ARHGDIA NSD1 GHRHR TMEM278 NRDE2 AGL CDH2 RNF44 CNTN2 TASOR2 CYBRD1 CEL GPCPD1 GALK1 SNAP23 USP48
ABAT PRTN3 PRDX1 IGFL2 DHRS11 PPFIA3 SCHIP1 PROM1 ARHGAP44 MBOAT2 RPRML DKK1 ERC2 TIAM2 CALR OR5V1 CENPF BAIAP2L1 HNRNPL PLXNB1 YAF2 FLYWCH2 PPP6R1 SYT9 DYRK3
RBM24 CXXC5 RAB40B ARMC12 MRPL58 CARHSP1 ARHGEF37 PTPRR SMOC2 TMEM221 HOXA6 GPBAR1 IST1 SEPHS1 HTATSF1 ESYT2 SLC10A4 MAP3K21 TRIB1 HYI DDHD1 PRR12 HMX2 LPAR3 MMP10
SDC2 SEMA4A ACP6 SEPTIN1 HECTD1 NELL1 ATOSB SVIP PPP1R1B SMIM8 TTC39A RAPGEF2 MFN2 GNG3 CHST1 ZNF385B NHERF2 PTPN14 CFAP73 MYH14 KAT2B UQCC1 STRADA FLYWCH1 ALDH3B2
NUP98 SLCO5A1 ABHD3 PIP4K2C WDR82 ANKS1B TRMT1 ARMCX1 API5 ACTR2 B4GALNT1 ARID3C GDF15 SEC24B CDH4 ELOVL6 DYNC2H1 GOLIM4 PPP1R3E MAPK6 DACT3 PAM CRYM ULBP3 SCML2
RFX7 FHL2 AARS2 AMPD3 DNM2 POFUT3 CDH23 EPHB4 MGAT3 CCDC14 ADD2 ANXA3 ZNF516 TSPAN10 NHEJ1 ZPR1 FOSL2 H6PD MAD2L1 PTPRA RFK PDGFC ZNF711 TMEM35B TNC
KMT5B HACD2 CACNA1C DGKA P2RY2 DNMT3L TGFBR3L WSCD2 NDUFB3 CTSC ACTR6 ATP6V0A4 TBC1D10B ZNF114 ZNF570 IFITM10 RHOBTB1 NMNAT2 PFN2 GTSF1L ENPP7 PTGER1 COL8A1 LRRC15 TMEM59L
CHRDL1 KLHL23 TBK1 ENO2 DDX50 SLC44A1 BCKDK BICDL1 RSBN1 BBOF1 ARHGEF3 DHFR HDAC9 CBARP COL20A1 H2BC26 MMP25 TMEFF2 PCNP WDFY2 EPB41L4B CH25H IL18 MSX2 STARD6
PDK1 SORCS3 STON1 USP13 CDC73 VGLL4 CRACD SMG1 DDAH2 CAPS2 JAG2 FGF5 ECH1 RFFL SRRM2 OTULINL ZNF622 RNASE9 MXRA7 CSRNP1 CUL5 ZNF689 LGR4 TNNT1 P4HTM
NEMP2 PABPC1L OSBPL8 PCCB MMP1 CES5A STXBP1 LMF2 UNC45A ISM1 EPB41L3 NPLOC4 RPS6KA2 SRSF11 ZNF541 ARL5C NTNG1 DLX3 LTBP2 FXYD5 KLHL26 MZT1 SREK1 S100A11 RNF43
ELAPOR1 CA6 MIMS1 TMTC2 KLF2 CYB561 ASCL1 CD5 PLD1 HEXIM2 RESF1 DIAPH1 TRIM35 MYO7B ATAD2B MSRB2 PLA2G2F CRIP1 LRP4 LPIN3 TRPA1 KRT19 AP5Z1 TMEM164 ABCG1
PCID2 ZBED3 EIF4E1B RASEF ICE1 SLC7A8 TANC2 UPF1 FUS CCDC88A SPNS1 BORCS5 EMILIN2 CSF2RA COL8A2 DUSP4 RNMT PTGR1 KCTD6 RNF113A LMCD1 MARS1 NCAPH2 CATSPERE LRRC25
EMX1 ADK VPS36 PILRB TBC1D30 ACSM5 FAM120B CLIC1 KCNIP4 BECN2 LETM2 FAM174B NCKAP5L TRIM16 TNFRSF25 LANCL1 CIMAP1C TRAPPC5 SNX5 EFHD1 ZC3H4 VAMP2 ITPR2 TUBB4A TMBIM1
BLOC1S3 CDH8 RGS7 RBFOX3 MRPL38 ASAP1 SENP3 OSBP2 EI24 MOXD1 FOSL1 TMEM200C MTCL1 IL4I1 MAD2L1BP SHB FGD4 CCT5 NHLRC3 DOK1 EPB41L5 MED23 ITGAL NBPF1 C1orf54
TMCC2 TRAJ45 MAPT MRPL40 KLK13 MT4 SOCS3 RBM10 RAB39A HIF1AN SLC35B2 PLEKHG2 OLFM1 CCNK ITGB1BP2 PDIA5 APOBEC3A IVNS1ABP BCL2L11 HERC5 INVS PRELID2 PTPRB C9orf43 CCDC92
NUCKS1 RSAD1 SLC22A17 PXN OGFOD1 YPEL1 HMGCR KCNQ1 TIFA CYP2A7 GRIN2C ZNF668 TMEM163 LPAR5 CCDC8 ADAR ODAD2 PWWP3A ADRA1D FAM171B DYNC2I2 ST6GALNAC3 NEIL2 PLAG1 PTPN1
SPOCK2 NKX2-5 TMEM121 ATG10 PADI1 EEF1A1 ABCC11 HSPA8 UGCG DPP6 MTMR7 NTSR1 PHF10 APPL2 RIMKLA HDGFL3 RHOT1 ANKRD28 S1PR1 TMEM231 AP3M1 P2RX1 CEP250 MRAS BDKRB2
DENND3 SLC25A42 LGALS8 ARC TRIM4 SLC35C1 GDPD1 TXLNB LRRN4CL ALDH1B1 SHH AKR1D1 SLC2A1 TSN ZSCAN22 WFS1 MAP6 HOMER3 MEMO1 METTL25B LAPTM5 GRB14 RABL6 TRPC3 SLC26A10P
RPS6KL1 RUFY1 MATCAP2 SIX1 VSX2 RC3H2 CD37 SKOR1 HTR4 NACC2 SPATS2L BCL7A FBXO5 LATS1 TMEM200A FBXW7 PEMT PSMA8 NDUFV2 PROSER1 NR2F1 ST6GALNAC2 HAGH AKAP13 MINDY1
PPP4R1 TLL2 ZBTB12 HHAT C1QTNF8 ZEB2 GLUD1 RTKN CDC25A AGAP3 TIMM9 SHISA7 PLXNB2 CLK4 APOL3 EMSY BLTP1 HAPLN1 SRSF8 ZNF688 STMP1 HEXA HTR1B RPL15 CNKSR3
ABCD1 SCYL1 PCNX3 RCAN1 CCDC159 ANKRD36C DAAM1 CLK2 KLHL3 FLNC BUD31 SLC30A2 CA12 HTR2B MCTP1 MKNK1 CBFB KCNK1 SFT2D2 SLC6A15 CST5 ELOVL7 ZNF496 NANOG GRB2
ANGEL1 SMARCD3 FMNL2 CIRBP GAPVD1 USP54 KIFAP3 ASAP3 NME1 HBB MSI1 CCDC88C ZNF771 DACH2 PRRX1 PTK2B TIRAP PLCD3 TMEM35A STARD4 NOVA1 ATG7 C17orf75 RCN1 CLPSL2
PEX3 ANG CNEP1R1 MARCHF5 CCDC13 KCTD19 INSIG2 AGBL5 PEX2 CREB3L2 ULK3 ELOC RSPO2 IL17REL MICALL1 PFDN1 UST CLEC20A TPSAB1 UBE2Q1 MKNK2 LINS1 USH1G FRG1 FDX2
KANSL3 PCDHGA8 DEDD CCDC47 SAG UVRAG SPRTN ARHGEF28 INTS4 PLAU MARCHF8 ITGA1 CDH24 LRRC14 EBF1 CAMK2N1 ALG1L2 ABLIM2 DUSP16 XAGE5 RPTOR IFI27 NCK2 INTS6L ADISSP
WDR24 CFAP69 DNAJC16 CYP2B6 WTIP GPR12 DDX17 MYOZ1 PAX2 RCBTB2 DNAJB8 CYBA SLC24A3 SCN8A CD109 CACNA1A MEGF6 C5 RPN1 RBFOX2 EHBP1L1 SLC30A3 UNC50 MDM4 ADCY4
TNK1 ANKAR ULBP1 NTN5 REXO5 BAG6 MTSS1 FEM1C PEX14 SENP6 UQCC2 GUSB AAMDC METTL2A B4GALNT4 SPX SPOCK3 B3GALT1 RACK1 SYNJ2 HOXC9 CHD7 PAIP1 TPT1 CDK6
STOML1 PCSK7 HMBOX1 GRAMD1B NAA10 TCHP ARHGAP29 LTBP1 WDR44 PSMD9 ZZZ3 HM13 DYRK2 RAP1GDS1 BEGAIN NKRF PTH1R ZDHHC22 RNF217 LRMDA RBM25 MCIDAS TAFA3 RNF144B SREBF2
ALOXE3 TH BBC3 MPND STAU1 GANAB WNT10A EEF1AKMT2 SLC25A13 BRAT1 PRSS12 SCG3 TMEM37 TAC3 CAMK2D AGR3 PRICKLE4 ADAMTSL5 PKD2 CTNNA2 KANSL1 PNPLA1 NUP133 CBLB ENTPD2
ATMIN MXI1 LY6G6E BNIP2 ELK1 ZMYND11 TLCD4-RWDD3 SRCIN1 CHST14 RPL38 UBQLN4 GSX2 CNPPD1 FKBP3 BANP TSPAN14 SUDS3 CNTFR NBR1 SLC24A1 ENTPD6 KLHL11 ACVR1C CSF3R PIGZ
SLC16A12 MPPED2 ASPH SYT6 RXFP2 MFAP5 AIRIM PROC METAP1D TRBC2 UBE2Z ZPBP LTV1 KIF22 ABR DLX6 ABHD17B CIMAP1D CLP1 SESN3 HNRNPC ARHGAP32 RAB40A HPSE NR2E3
OSBPL1A UHMK1 CLTA PDCL3 SPIN3 BCAS4 LMF1 NCOA7 CCNDBP1 CDC14A TNS2 KLLN CD72 HDHD5 RSPH3 CCDC88B ARPC5 CPNE9 PDS5B CUL9 FNDC3B ZNF575 EDN1 PCYT1A ITPRID2
DPP8 EMC4 EXOSC3 JOSD2 TBX21 TRPC1 RAB9B DNAJC21 H3-3A HOXA7 NAP1L1 CENPBD1P WSB2 ZNF524 THOC3 MICU1 SLC25A53 RFX4 GNG5 GNPNAT1 FREM2 PROK2 ANKRD52 GTF2B LHCGR
CAMTA1 ADGRF3 LIF KANSL1L MFHAS1 GAS7 AMDHD2 LRRC46 ODAPH KRT5 CKAP4 GATA3 RUVBL2 MEST REEP2 PPIE CHN1 DNAJC6 RAET1G LAMA1 STAR STEEP1 CFAP46 CHRNA3 SDAD1
HPCAL1 DNAH3 CABIN1 CEACAM3 FGF1 ZNF638 KCNQ2 LZIC BTBD19 MZT2B KIF1A STK32A HOXD11 CYP26A1 C3orf80 NPTN BCL11A EFHC1 PPP3CC HSPA6 FAM222A ENAH CFDP1 LOC730098 SNX21
MATN1 CD3G LRCH1 NALF1 LUC7L2 LAGE3 CXXC4 RNF215 KLRK1 MYO1C SEC23IP CCDC9 MSTO1 VWA1 POLD2 GXYLT2 ZNF24 LRTM1 BRAF AKAP7 ARMCX2 TANK YEATS2 RCC1 NEK6
NCAPG2 FXYD3 LRRC3B AP1G2 ADAM8 ACTR8 KLK6 NRF1 ICA1L CPEB3 SYT17 HSPA4 PDLIM7 TMEM40 C1GALT1 IFI44L DLX4 BBLN HIPK1 XPO1 TMEM101 CHLSN ART5 RCSD1 CTBP2
SLC2A4RG ABCA4 AMY2B B3GAT2 DNPEP POU3F2 KYAT1 TRERF1 DLL3 COL12A1 NFKBIL1 NINJ2 GRIK4 SLC6A17 DOK3 PGAP1 HRK GATAD2B DENND4A FBXO31 ZCCHC12 TSLIG3C ITPR3 P3H3 CDHR3
HHIP TMTC1 MAFK LNPEP USP44 SPR NCAM1 TBC1D10C KSR2 NME2 PLAC8 CACNA1I ERBB3 ZNF704 CHMP6 NCKAP1 ZBTB20 NTN3 UBE2D2 CPSF6 RDH10 NRG3 PLA2R1 NEMF PARP8
SLC39A13 UNC13D TOM1L1 SAAL1 TUFT1 DENND1A SARDH TCL1B SEMA4C TMEM169 LONRF3 PLTP PLEKHB1 FOXD3 C11orf65 LACC1 NRBP2 C15orf62 GRIN2D STK17A PHLPP1 LARP1 SGSM3 AQP7 PDGFA
PRKD1 FCGR2A PAFAH1B3 PCF11 TTC3 DBN1 TRAF1 CCDC6 INTS15 SRSF7 B4GALT6 PRKAA2 DNAL1 AKIRIN2 KRABD2 UTP4 KLRG2 ZER1 TP53AIP1 SLAIN2 VOPP1 RNF227 MBLAC2 WASHC4 SUPT3H
HOXA13 FAM216A AARSD1 GLTPD2 CDK18 GPR153 HFM1 CDKN1A ZDHHC14 GALNT7 LSM5 RADIL SAP30L HMGN5 PRSS27 DOCK1 YBX1 CD63 NAPRT TSEN54 ABI3 IFT140 VSNL1 FAM178B INPP5J
SEPTIN9 TGM1 EPS15 ALG6 ANKRD18A SLC25A11 MIER1 CHRDL2 GALNT15 PSMD14 KLHDC4 TOP2B GPSM1 ANKRD17 ATP5F1B DDA1 FAM107B PELO HSP90AA1 APOBEC4 STAT6 JADE2 TSEN34 ZYG11A IGLV1-47
C19orf53 CDK5RAP3 NCAPD2 KCNK9 LGALS3BP COPB1 EPHA5 SCGB1D2 RALYL PBK MAGEA11 TBC1D17 RNASEH2C CRYZ EFNA5 CAPN12 KIF11 SFRP4 TCF12 C1orf159 RASD1 MIDN AKAP8L SLC5A1 CTNNBL1
CGGBP1 VSTM2A CPQ FLNB GON4L PIGB POT1 CTSE ARID5A HPN ACADVL SNTB2 SCGB3A1 SLC35F3 ZDHHC4 HMGB1 FAM219B ADAMTS19 INKA2 PLPP4 LRRC24 CPLANE2 TAB3 LRWD1 NRXN3
COL5A1 MAP3K3 SLC6A2 PLAUR SBNO2 SAR1B PLEKHO1 LRSAM1 PTPN23 EPHX1 SLC6A8 SEC16A NQO2 DAP CACNA2D4 COL14A1 SZRD1 FAM228B MDFIC EXOC4 TRBV7-9 RAPGEF3 AHDC1 GLI4 TMEM120A
YTHDF3 FAM186B HLA-G MANSC1 HDAC8 RNF11 UGT8 SLC35E2B DTNA PURG SCRT1 FLII GTF3C1 BFSP2 C20orf203 IRF2BPL IP6K3 TAF4 FUT3 SCN3B NRIP1 LINGO1 KCNK4 NEFH RBPJ
CARD14 RPL39L KLHL42 ATP7A TNNI2 SPRYD3 ILF3 ATP12A GGTLC3 C11orf68 DCLRE1C ISLR LLGL2 DIXDC1 MAP3K15 ITGB8 TXNDC16 IL17A STXBP5 SCN7A NPR1 TLR4 IPO4 DGKE ACKR5
SGK2 MSANTD3 ACBD3 CCDC7 AGPAT3 FTO NCSTN SERPINH1 CHID1 SAMD5 MYL6B TDRD7 PALM2AKAP2 ZHX1-C8orf76 ARPP19 MNAT1 PRDM1 ARHGAP17 NRXN1 ABTB1 DGAT1 AFDN MIOS ARL15 NDUFAF5
LYRM9 FAM184A SNAI2 ISYNA1 KIAA2013 SASS6 RAVER2 THOP1 EEF1A2 REXO2 SKP1 MTARC1 SCNN1A DERPC RASSF8 PTPRZ1 OPRPN CFAP96 SLC25A36 TTLL3 PRKCB GDPD5 ZNF736 ATP1A1 PM20D1
MYO15A RCVRN HELB ADPRHL1 FAM20C MYO5B DUSP14 ETS2 CFLAR OSBPL6 PPP1CA OTUB1 LGALS7 DNAH14 KMT2A GTF2H1 PRICKLE1 FAM149A ITPKB FASTK CKAP5 ASF1A HOXB6 DNAI4 NRG1
DACH1 ACADM DNAJC1 GRAMD4 TOX2 GNA13 BTNL9 EFCAB13 LRRC75B STOX1 TPBG PBX3 ODC1 FEZF1 MN1 ARAP1 MRPS28 PDZRN3 DGCR2 NAAA BECN1 IDS LCP1 BAG2 TMEM63A
DDX59 SLC2A10 KCNMB4 GFAP AP2M1 CSDC2 ESYT1 FAM177B SH3RF1 CROCC2 ATP6V0E2 MTOR LGI2 PAIP2 TSPAN1 PALMD MAPK8 DPF1 CHRNA4 ORAI2 PGM2 ENG CFB ERF FOXD1
COPA DOLK MVP PLEKHM3 TMEM266 TULP1 ADAMTS7 TMEM144 PSMF1 TFCP2 PROB1 TSC22D2 SORCS2 ANKRD23 KCNIP3 TLCD3B USP34 AIF1L COMMD8 NPAS2 SCNN1G EGLN2 DOT1L NLRX1 PNMA2
SDCCAG8 ST6GAL2 PRXL2B SF3A3 SPATA31A1 COL21A1 GPRC5B PPP2R2C MAPK13 MSH2 ALDH3B1 AOPEP NSUN2 PCYOX1L KLC2 DNM1L SLC9A9 MIB2 SRD5A3 GFRA1 GLI1 HEXB LETM1 SPRED2 PAK5
IKZF3 SOX6 KDSR URGCP LDB1 RHOD GTF2A1L FAM47E CALCOCO1 HAUS2 USP9X SMKR1 PRCP FAF1 MRPL22 MPI MCRIP2 DNAJC11 TCEAL1 CCDC116 PUS10 ACP3 PKD1 PLXDC2 NRBP1
CRLS1 FAXDC2 TNRC6B MARVELD1 SLC22A23 PDE9A IL6R NECAB3 USP27X GUCA2A TMEM92 CD24 XYLB YBX3 PARD3 ZNF706 FAM220A GYS1 MAPK8IP3 ZDHHC11 NBPF14 ADGRB1 LOC400499 PCNT FRMPD2
JAM2 CLINT1 ZFPM2 TMUB1 KRTCAP3 HUWE1 ADAMTS13 ENTPD8 SGCA CORO6 PWWP2A METTL2B CHD9 TMEM39A XKR5 DRAM1 MYLK RPS17 ESCO2 PITPNC1 GPRC5A IFNGR2 MRAP2 PCYT2 AOC1
MICU3 CNIH3 SNX30 COL15A1 RRAGA EIF4E2 AR BAK1 CAPN3 DPY19L1 ELF3 EIF1AD PLK5 MRPL39 NACC1 DRC8 DHRS4L2 MTLN GPR137C ARHGAP36 UBE2H TIGD6 TBX1 HS2ST1 CDCA4
HILPDA PTPRD MRPL30 ARHGEF16 SLC35D4 USP15 CA11 SPOPL GPC6 ITGB5 PLCH1 PI4KB FZD9 STYK1 SLC28A1 ZSWIM6 RASGRP4 NAA50 HMGN4 ABCB10 ICAM4 SORBS3 NPHP3 TRAK1 CHGB
GNAI2 ANPEP KCNQ4 LRRC8E LRRFIP2 ARHGAP9 NR2F2 LNX1 SP3 FAM78A S100A13 NRG2 TMEM201 ACY1 TSC22D3 UBASH3A PTHLH ABCC3 SYNGAP1 CIB4 VEGFA TSPAN9 C4orf33 DCLK1 CASK
YAP1 TAMM41 SATL1 PDGFD NCAM2 PPIG ZNF324B NENF PEX39 TBL1XR1 LMO3 OR10K1 CABP7 FGR CEACAM16 BTG4 RAB3IL1 PKIA BCL3 AMMECR1 NR3C1 ACTN4 ULBP2 BRCA2 ZFYVE16
SPACDR RAB41 SF3A1 FAM78B UBAP2L PHF3 HSDL2 PCBP3 ALS2CL ZNF852 GOT2 ITGB7 CSH2 ANKRD46 SIN3A STAT4 NDUFC2 RCC1L RPL36A-HNRNPH2 GVQW3 NUP214 NEK8 PRKCA TMEM70 TXNDC5
ARFIP1 SKP2 FAXC MKRN2 RAB11A GLIS3 POLR2C RBM23 COL6A3 SP140 SETD7 TOX KLHL12 RACGAP1 ME1 KPNA5 SNED1 SNTG1 GALNT9 FZD7 SPOP FRY NTF4 SLFN12L FAIM
P3H1 SDSL IGFN1 B4GALT4 ZNF184 PPP1R17 PPA1 DGKZ PKN1 SH2B1 KLHL27 SLC2A8 NEK3 FZD5 JOSD1 DNAH17 SLC16A14 GPR88 TFF3 COQ8B HTR1A MAP3K10 DNMT1 NADK PTPN9
TMEM50A PEX13 ELF2 TMEM119 CTU1 APTX BRWD3 ETV1 GSTO1 DOK5 RBM19 TIPIN AP1S3 SRI MEF2A HOXA5 DCXR RUNDC3B RNF7 ETV2 CDCA8 OLFM3 FN1 PBLD LRRC36
FBXO41 FRAS1 FES ZNF282 SCTR PTPRG DENND6A AP3B2 PPP1R21 ERP44 TMEM145 TAOK3 HOXC11 NR2F6 ARRDC5 SLC67A1 RHEBL1 CDC27 C19orf12 KCNQ3 TGIF1 CRHR2 VSIG10 PHGDH RIPPLY2
RAB3C MAP3K12 FGD1 KRT1 IQCC DOCK2 MAN2B2 TBXAS1 MGST1 TNFRSF13B BIRC2 CHIC1 CPD PRAME CDC34 C12orf60 TPP2 PRKAA1 SLC4A5 TMEM181 RELL1 OS9 CABP1 INTU ZZEF1
PTPRH MECOM EDARADD TATDN2 SH3BGR PMEPA1 PPP1R13L AMMECR1L USP47 TPST1 WDSUB1 SIDT2 PRR5L NUCLEOLIN TTI2 IPO13 DPY19L3 IRF8 ALKAL1 ERMAP BTN1A1 CEACAM20 COQ4 ZMAT3 IGHG3
IGLV1-36 CCPG1 NAT16 S100A9 DCK ILF2 UBE2E1 ABHD15 PLXNB3 TOE1 RASGEF1C SLC39A8 EFNA4 KIAA1958 ASXL3 CX3CR1 FBN2 VPS9D1 PRRT3 HADH MOCOS LENG8 BTBD6 IDH3G TPBGL
ADPGK COL6A2 DUSP15 CTNND2 FICD TMEM14C CCNY MEIS1 PLEKHN1 TMEM117 MYO1G NRP2 ARHGEF7 SLC35G2 SLC7A6 TTC28 DRAM2 CCSER2 LDLR CCNA2 CHST5 EZHIP REDIC1 NDUFS7 MAP3K20
ADORA1 EFNB3 BRSK1 RAP1GAP PACRG KRT40 WWC3 EMP3 NADK2 RGS5 TAGLN PYGM STARD3 H2BC4 DUS1L CUL3 PLEKHM1 IQUB GSK3B AMIGO2 OR14K1 TTLL5 ORC1 RGL2 MTPAP
EGFLAM C3orf38 MYBBP1A ABT1 SGPP2 DPP10 CIT INTS6 MED6 HNRNPR SHKBP1 FGFR4 SH2B2 ASPSCR1 TWF1 OTUD4 ATL1 RNF183 MAP3K4 EML4 TCAF2C NMUR1 KDM2B NSL1 TRAK2
TMEM183A MED11 SETD4 STAT3 PSMB7 SYTL2 GGT1 MTRR SPATA7 MYB TGFBRAP1 NRCAM ZC3H12B GALNT16 LHFPL2 KCNT1 LATS2 C16orf86 APAF1 C2 PAX1 EPM2A FADS6 ATP8B3 KIF21B
H2AZ1 COL13A1 BCKDHA POLI ESAM ZNF827 IARS2 POLR3K CTRC MAP2 C6orf132 YWHAB ADIPOR2 LRRC32 DEPDC4 LZTS3 SECTM1 CNN3 NXF1 LAMP2 SPINT1 CGRRF1 TST TTLL8 SLC66A3
DTX1 SRF ZNF511 SLC12A8 CXorf65 ADAP1 VAMP1 PTAR1 FASN RRAGD NBPF12 GGACT ADAMTS10 GAD1 VPS45 MYH7 SIM2 ANKRD13D PML HS6ST1 ITM2A CTDSPL2 CSPP1 TULP4 UBFD1
LRRC63 WDCP POLR1D ZMYND8 OSBPL10 INO80B NYAP1 AK1 INPP5F POGK DPEP1 CNOT4 PSMD13 ABCG2 ARX ABL1 TAMALIN SPESP1 DCP1A TMEM255B WNT9B ADGRG6 FAT4 WDR11 SYP
KRT17 DNAH2 TIMP1 ANO5 POLD3 EEFSEC CHRNB4 XXYLT1 IKZF1 ITPRIPL1 ZNF445 DLGAP4 DLEC1 CNTROB LCOR PRDM11 CCDC18 WDR41 PSEN2 PRKCE GRK3 VWF SH3TC1 THAP5 FKBP1B
PRSS33 NUCB1 KLHL22 CHDH E4F1 NPPC NFATC1 CEP192 KCNK7 TMEM87B TOMM40L ADGRL2 SETD1B PARP2 CLIP4 ERN1 ZNF189 TSPAN33 MIB1 CACNA1B FAM234A PCGF2 MGAT1 PELI1 TOP1MT
TPPP FGF13 TMEM175 IGLV4-3 TNNC2 ZAP70 CDKN2C DOK7 PACSIN3 FGF3 EXD2 PERP CRTC1 TNFAIP3 THOC5 MORF4L1 SKIL RASL11A SPATS1 NOVA2 PLD5 MKLN1 TMEM39B NTRK2 MYH10
LUM FLOT2 PLCXD1 GPR63 GAS2 GOT1 TIMM10 CA4 RBM17 TMEM94 ATR SRPX SPPL2A PRPSAP1 SATB2 LHX5 NARS2 PLCH2 ASB3 PPP2R5C NEK1 GRK6 SPMIP5 E2F6 TUBB
ZNF536 SERPINF1 SOX18 TACC2 ZC3H14 PKD2L2 TBCB TMEM11 SNPH MAPK8IP2 DLG5 MAZ IPMK SNRK ZNF532 FIZ1 RREB1 PSAT1 MPO MIX23 GPR107 FUNDC2 RAD51B ZBTB41 CHMP7
CIZ1 FUT9 HLX PIAS2 MAP4K4 GTPBP2 ALKAL2 LIMCH1 ACIN1 CAB39L ZFR2 PTK7 NHS EXOC8 OLIG2 NCR3 VWDE TBX4 ATP5MC1 TMOD1 CNRIP1 L1CAM AFF1 SRM FAM53C
ZNF512B SART1 RP2 PACC1 CRTAP PTCHD1 STARD13 WWTR1 ATP6V1G3 VPS16 TXNRD1 DES NOP10 UBE2J2 SNRPD1 PCNX1 RAB23 LSS NTHL1 INPP4B GPRIN1 TEX10 SPRR2E ZFC3H1 INPP5K
SOCS5 FGD2 LIFR CALM3 ITGA3 ERICH1 PICALM H3C1 CYCS TNIP3 PRPSAP2 CPLX1 HID1 MAB21L4 TRIM41 SDK1 BTK SLC4A7 AREG YWHAH RBBP7 FRRS1 TBL3 PRRT1 KCTD3
OSCP1 STK35 PRR13 TIMM50 SGCE DNM1 BCAR3 PAPSS2 OTOP1 WBP1 SP9 POC1A GSE1 TEKT4 RASAL1 MICAL2 LAT2 IFITM1 PLEKHG4B NLRP1 PKNOX2 ANTXR2 SPATA6 KAT14 STK11IP
SPARC SMARCA1 ADAM22 OGA SCARA3 PDZD4 MOCS2 SRRT RPL3 MAG PPP1R14B CMAS RAI14 PTPRK SAA1 ADHFE1 CRYAB KCTD12 KYNU SHMT1 DEK KAT8 ZCCHC24 FBXL16 POR
MORC2 AMBP ANKRD33B SPAG4 NOL3 TVP23B DHRS13 ANKRD40 TMEM217 TTLL12 SLAMF6 KCTD2 CLUH GPR132 LAMB1 B4GAT1 VPS13C ZFP1 ANKIB1 SH2D4A STAC3 SINHCAF ZNF484 ARHGEF2 SLITRK3
HSPA1B PLA1A HELZ FSTL3 SERPINE2 SIT1 MAPK9 CGNL1 NKX6-1 PAGE2B ATG2B ACCS POPDC1 RCN2 SACK1F NPDC1 DOCK10 ENO1 NPPA GGA1 SH2D3C MYOZ3 AHSA2P ANXA4 SPRY3
MISP SF3B2 HLA-DPA1 SORCS1 CNGA1 RYK TRIM24 MARCHF6 GARNL3 UBE2L3 PBX1 GART RALB EPB41L2 MEX3C PYROXD1 SMPDL3A STX16 DLX2 RCOR3 LRRK1 LALBA SLC23A1 PRUNE2 PSMG1
LMBRD2 GPHN MED12L SLC27A1 LAMP1 NNMT PLCG2 TEKT2 AK3 SS18L2 FGF14 PLEC E2F5 ALG5 ASB16 APOL2 HDGF PNPLA2 THOC7 NKX2-1 SEC63 C18orf21 NKAP GPAT3 ZNF569
PON3 SEMA7A CUEDC1 IQSEC3 MTFR1L CBFA2T3 PHLDB1 TEX14 KNTC1 EXOSC8 NTRK1 SCAP TFPI2 MMP17 BMPR1A MYRF POLR1B MTHFS GABRE UPF3B BEND3 LARP4 SUGT1 TMPRSS11B GTF2IRD1
DEPDC5 AZIN1 ELN PIK3R3 TAPT1 SP4 TET2 HNRNPH1 CECR2 CLDN6 RASL12 UBQLN1 GRB7 NOG AVPR2 POMT2 EXOG MTARC2 IL1B CNPY1 MTMR1 NOL4L TMEM109 FOS FBF1
WIPF2 HKDC1 PPP2R3A CCDC187 EHD1 TOGARAM1 ERBIN SLC17A9 KANK2 NUP43 SRRM3 ADGRA3 DIP2A TMEM115 FKSG54 TRPV2 TMEM150C TMEM54 INPP1 KLC4 SYT5 AAMP STAP1 ATP1B3 PRDM6
TAC4 IKBKE CDC42 CAMK1D VILL CDC42BPA GRIA1 KIF3A TEAD4 PAQR4 HBD ATP6V1H C11orf87 TTYH3 NAV1 FOXD2 ARHGAP5 STAG2 SCG5 FYRD1 TMEM79 ABHD12B CMBL HIGD1B PRKAR1A
NTM BRME1 MTMR12 LRRC19 FRMPD1 VPS51 PICK1 NLN MANF PSD PAK4 CTNS SLC27A2 ARNT2 UQCRC2 AQR BIVM EMX2 PI4KA COL9A3 OR10A6 CARS2 ALMS1 DVL2 SULF2
PPHLN1 BAHCC1 GCHFR KATNB1 ENTREP2 SLC6A12 EPHA1 NANOS3 ARHGEF10 POLM CSGALNACT1 TBC1D1 ITGAV C11orf86 PLA2G1B OTUD7B ABCC1 ARHGEF25 KCNMA1 ATP11A TMEM218 CDK12 ZNF391 DSC1 DPH1
ANGPTL2 C2orf42 SMAP2 DNAJB5 RAB10 MROH7 MEGF10 ACOT7 PARP14 TRMT112 TECPR1 XRCC6 LIPE MBD6 PBRM1 ZGLP1 PCDH9 SRPK3 ADGRV1 BRI3 TREML2 SIL1 TCP1 CAVIN2 PALLD
SLC60A1 KIAA1549 PRRT2 ORC5 AP4M1 NDE1 IRF9 SUSD3 OTOG NEURL1 ESM1 NIFK VGLL2 CELSR3 PATZ1 LRRCC1 NR1I3 LHX6 POLR2H CTNND1 PIGP SEL1L2 AEBP1 FTCD TP53
FOXC2 FAM204A SYT8 HIP1R NFIL3 NDUFAF1 KIF21A STYX GUCA1B SUPT4H1 KRTAP19-5 ADGRG1 HPGD PXK PAX8 CHEK1 CCSAP MRPS2 RALY NUDT6 TRIM16L ERCC6L2 OAZ2 AP2A2 ALPL
CZIB NBEA CLN3 SOSTDC1 MED30 ANGPTL6 ACSL1 C20orf173 IL11 LMO2 EPB41L4A KLF5 NEXMIF HLA-B SLC4A2 PRR16 HIPK2 PPFIA4 BOP1 RNF213 LDLRAD3 FRMD1 NPIPB7 EPC1 PLPP3
PPDPF TMBIM4 UBE2L6 TEX2 ARMC6 DNAJB4 PLK3 POU4F1 GPSM2 COBLL1 SATB1 TMEM41B ZNF580 PCNX2 AK5 DMC1 PALS2 PPP3CB AQP12B ZNRF3 HGSNAT LHX2 CDIPT TARS3 SLC4A3
SLC1A3 GMPR RAD50 FPGS CHD1 PRDM2 XKR6 FCRLB CORO1A TNS1 MTUS1 ENY2 GALNT1 SLITRK1 GALE ARID3B SOX13 GPRIN2 GNGT2 MACROD1 AMPD2 CIB2 TCF7L1 MYBPC1 HIVEP3
CNTN1 ZNF518A USP46 SPRY2 GRM7 TMEM244 TTF2 FOXH1 PCDH18 BARHL2 TPD52 HOXA10 SLC35F2 ZFX CFAP61 PCSK5 CDK5RAP2 F2RL2 MRPL50 MARF1 ZNF318 RAC1 CRLF3 WDR27 EVA1B
S100A3 WBP1L MSH5 DLG4 ZNF343 TSPAN3 RAB6A OCM2 GALNT2 UBQLN2 DRG2 STAG3 KCNJ4 SMIM19 NUF2 B4GALT5 FADD EPB41L1 MAP7 TFG MNS1 BAIAP3 UBAP1L PNCK GABBR1
CDH1 ATP2B1 ST6GALNAC4 NSMAF GTF2E2 APPL1 LYPLA1 RAI1 TESMIN FOXN4 ZFHX4 TTC6 LEPROT NR1D2 ST3GAL5 TUBGCP2 SAMD14 MIPOL1 ABI3BP C19orf38 FXN PSPH DROSHA POU3F1 XPO6
CCDC106 MYL12B ATP1B1 PNPLA7 FAM171A2 AGBL1 PDZD2 TRAPPC8 TRAPPC3 GSTZ1 SEC31A OR51B4 SEPTIN11 OTOP2 EPRS1 DMKN PIMREG MRPL10 XPO4 SALL1 RBM41 PTCH1 SOX9 SLC35B4 REV3L
FHIT KREMEN1 HOXC10 DNAJC10 GRAMD1A QPCT ANKRD11 ZNF746 ASL TPM4 FFAR2 ATP5ME ARPIN PPP2R5E MAP3K7 DRAP1 TMEM242 SLC7A1 NUCB2 C6orf62 GNG11 SAP130 SUSD6 CALCR CDYL
HS3ST3A1 CCDC200 AHCTF1 NPHP4 ISCA1 KIAA1671 FBXO16 SNAP47 RNF38 GEMIN6 TCEA1 KIAA0232 FOXA2 SLC16A8 LMX1B SCNN1B SPNS3 ITGAD TRIP4 MYL5 SPG7 FLCN F13A1 WNT5A RBM26
RAX2 RNF14 TBC1D5 RAB13 CDK5 SRP54 FNIP2 RMND5B CSTB GREB1 RARA CENPU BBS4 SPIRE2 MSH3 SETDB1 MAGEE1 PNMT ANAPC2 CLDN15 PJA2 SCYL2 DBNDD1 CMIP FARP1
KLHL20 TBC1D25 MARCHF10 KMT2E LEKR1 IREB2 IRF2BP2 IFITM5 NEXN SCAPER ACHE DGKB ZIC3 SLC25A43 KIF13A PXT1 PSMC6 SYNCRIP PDE3B SHF TMPRSS3 WRAP73 GAS2L3 ST3GAL6 TESC
PPP3CA ETS1 RBPMS2 LIN54 TUBD1 RESP18 NAPB FOXA1 IL4R IDH3A LRRC41 PROSER2 DIRAS2 SFR1 ARHGAP19 RHCG TBL1X KAZN DAB2IP FBXW4 FASTKD5 ARHGAP23 MARCHF3 FXYD6 RNF32
OFCC1 TCEA3 NEK7 CCND1 RTP3 TM9SF1 PRKN POLR2A IL17RB GTPBP3 GID8 CLEC11A TMEM177 FUBP3 CLIP2 TRPM4 CA9 UBE2R2 ZNF326 CCDC17 IGF2R AGPAT1 NPEPPS DLG2 PPP1R1A
UGT1A9 ATXN10 DBP CCDC33 CALCRL METTL8 PDE4B BCL6B SOCS6 CPT1B LIMK1 POLDIP3 UBASH3B TNPO1 GAK ZFTRAF1 SP6 OVOL1 SUSD4 GLA HTRA1 EARS2 GDPD3 FBXO42 LST1
IFT54 LMNB2 DUSP8 TRPC4AP IGLV1-44 CHODL GTF3C2 ZBP1 ZMAT4 TMCO1 IL1RAPL2 CPT1C WNT7B GRIP1 LBH FAM240B SDCBP2 RIPOR3 ADA PELP1 FOXQ1 METTL5 PSMD6 PCCA COQ3
DKK2 PRSS36 VGF PACSIN2 THADA APOBEC3F PARVG SH3PXD2B SDHAF3 SAMD13 ZNF385A FRA10AC1 HEBP1 RNF167 KCNG4 MMP16 KLF7 GFI1 TGFBR3 SMAD6 RGS12 RHCE DPCD HOXC12 KCNB2
BPHL NUP37 INSR SORL1 LEPR ITGA5 FCHO1 AGAP2 SPAST ANKRD50 SLC38A12 CHTF8 ATP7B WRN SACK1B PDCD2L NMRK2 TIPE3 JDP2 OTUB2 TENT5A REXO4 GDI1 CDK5R1 COG1
S1PR2 CBFA2T2 GSG1L2 ICAM2 PLA2G7 SLIT3 KHSRP VPS54 IGHV3-23 FAM110B COL1A1 MSC ATP5MC2 RBM39 MMP2 SIX5 STAC2 PSD4 CRIM1 ENPP3 ATIC FNTB USP25 PCBP4 BAZ2B
BRICD5 UBR3 GDF1 CDHR5 ENPP5 POLD4 MECP2 RAB37 XYLT1 SERPINI1 SORBS1 RPA2 RPS6KA3 OSGIN1 SMAD3 CAPNS1 ETV5 ARHGAP35 NLRC5 RSRP1 ZNF275 IGHG1 PFKL GFI1B PYROXD2
POU6F1 ADGRA2 C12orf57 FRMD4A HEG1 JADE1 RHOF ESRRB NBL1 CUL7 ACTL6A RPS27L HMGA2 CLLU1-AS1 MNX1 ANKRD36B SERPINE1 MND1 CLCN5 AADAT TBKBP1 TUBGCP3 TCEAL6 PLXNA4 SGSM1
PHOSPHO1 MAFB WDR91 IBTK UBALD2 FBXL15 TG TMT1B LSG1 BMAL1 C10orf67 ESPL1 PDE5A TCAIM SIPA1L3 MAP2K1 SH3BGRL3 PCGF6 LIN28B KIAA1586 MBD3 CCDC142 PSMA4 ZBTB8A VASH1
NELFA HLA-DRA AFG3L2 ANKRD1 CIMIP4 ATP6V1E2 EIF3F TMEM253 PTPA NOS2 DERL3 ACKR1 FAIM2 CCDC9B DGKD CFAP251 ALDH1A2 SCAMP1 CASKIN2 ZNF800 PRPF4 ERLEC1 VPS37B NCBP3 CPNE2
BIN1 EVX1 ADCY2 SULF1 GGPS1 RALGPS2 ERO1B CYTH1 LGALS1 ACADL UBE2K MGST3 SND1 GJA1 GRAP2 SEL1L3 HNRNPA0 KMT2B ZC3H11D LTO1 CRTC2 SFTPB UBE2G1 ELL3 DYNC1LI1
ANP32B SH2D5 MYL6 ALKBH2 SNX4 SLC25A23 ZNF574 STC2 NUP54 CLEC1A CAMKK2 DENND5A NDFIP1 PNPLA6 FOLR1 FNBP4 SULT1C2 USP40 MT2A RHEB C10orf62 INPP4A CAMK2B SYN1 CARNMT1
TMEM250 LGALS9C CACNB3 CRIPTO PTPN4 STXBP5L RPP21 P2RX5 L3MBTL3 DISP1 CREB3L3 MAML2 ABI1 NSD2 MIA2 UBE2D1 LRRFIP1 MNMIP1 PDE7B NINL TRIM36 DESI2 VRTN MFSD12 TAGLN3
NR3C2 ALCAM TMEM184B GCAT AGFG2 TMC5 AK8 CCDC3 SLC4A4 CTTNBP2NL ALAS1 APOBR CLMB ANKRD26 KMT5A FAM181B GOLGA4 SOWAHD SHISAL1 E2F1 NDFIP2 TAPBP PIN4 EXOC1L TM2D3
MTF2 PCDHGC5 KLF14 PAQR5 CDH5 IL10RA HDDC3 MTNAP1 SLC5A2 AKR1C2 FABP3 CORIN SERPINA1 UFSP1 MYO15B COL3A1 PLCG1 ELMO2 CALML6 FXYD4 DALRD3 OBSL1 PRUNE1 FBXL7 SLC20A2
USP7 GJC3 DSTN SLC12A5 HORMAD1 CUL1 COPS7B EVA1C WDR70 SNX10 EGR2 RPH3A METTL24 PARK7 ZFAND5 ITGA2B PIWIL4 TMEM120B TRABD2B DCTN6 DENND11 R3HCC1 TKFC PPP6R2 TM4SF1
SH3GL1 RASAL3 RGPD5 KRT7 COX6A1 NAA16 NLE1 TESPA1 FCHSD1 GMPR2 CAMSAP3 TIE1 FOLH1 GDI2 WAC GLYATL1 DDX41 MAGI2 MADD MED15 CHMP3 ENO3 ZNF513 MAP7D1 COP1
ARMCX6 MTCL2 ARVCF PUM1 CD82 NFKBIZ MARK3 C19orf47 CWF19L1 PIP5K1C NAALADL1 PTRHD1 GLDC TTC38 SRGAP1 MAML3 PEAK1 AP1G1 RAB6B ARPC1B TOMM22 IL12B SESN2 ARIH1 PHF21A
HOXA1 POGLUT3 ZNF423 APOC3 DERA TRIM21 ANKRD22 TPRKB IHH UHRF2 PRP4K ATRX GAREM2 TP53BP1 MAGED2 HIF3A TBCE SNCB DAP3 ADCYAP1 CDK1 SEZ6L HNRNPK NIBAN2 CEP135
GSTM3 PDCD6IP CTPS1 FAM53A DDB1 MAFF ZNF266 TMC7 OR1L6 SAFB PAPSS1 SOHLH1 CSPG4 CERCAM RPAP2 TAP2 PKIG NTN1 CDCA2 ATG16L2 RMDN3 PLEKHG3 SLC4A8 CSTL1 ZFP69B
STT3A STK40 SOS1 DCAF8 ACVR2B ITGA11 CDIP1 IGSF8 MBD5 MZT2A ADGRB2 RGS9 FBXO17 LIMA1 UIMC1 RGS14 CRY1 H2AZ2 GPN2 DBH HOXB8 ADAM23 SEPTIN5 IGLON5 PDCD10
ATF6 BOD1 SUN3 PIP4P2 DTWD1 PGM5 AFAP1L2 BMPR2 CORO1C SLC43A3 DGKG GGH NKAPD1 TPO SOCS4 UBE2Q2 CAV2 NEMP1 PTEN HSF4 SLC9A5 TRAF3 HDGFL2 FAN1 TDRD3
RPL30 PRRC2C LUZP1 TARDBP NDUFA12 EYA4 CDC42SE2 C1orf56 VRK2 AANAT METAP1 RNASEK-C17orf49 ZNF579 RBIS ZBED2 EPHA3 HAP1 SLC16A3 WSCD1 MAST4 MTCH2 CHST10 IL17B MESP1 UTS2B
UMODL1 CRACR2A TEDC1 SDK2 SLC12A4 TMEM178B ELMOD3 RPA1 AJUBA SRPK1 NCR2 SEZ6L2 PTPRN2 CLYBL FANK1 ARHGAP15 DLC1 HOXC6 RSPO3 LMOD1 DYNC1I2 SMUG1 SLC39A11 SHISAL2B PHYHIP
ALG10 SPATS2 BRD4 PHOX2A NAPEPLD STAB1 ACOT12 COTL1 P4HA1 ZFR GXYLT1 PDLIM5 FADS2 SLC22A11 KRABD3 DUSP9 SLC39A4 EMID1 GSTA1 PXDC1 ARAP3 SEMA5A CBX3 EPN1 ERICH6B
QKI CHML RSBN1L SPAG1 RORB MPST BCDIN3D SCAND3 UBXN2A OVOL2 NBEAL2 GPD2 RIPOR2 RAD52 KRT8 TFDP2 NFRKB CALM2 NAV2 RIN1 CEP128 ZNF395 ANKH RNF114 BLNK
FOXB2 C21orf58 NEU3 LPIN1 EPC2 PARP16 NOX5 CDK10 SAXO6 EDC3 PIK3IP1 ONECUT1 GARIN4 GTF2A1 CABP2 SCUBE2 SLFNL1 RASAL2 INTS11 EIF3J DIPK2A CYP46A1 UNC5D ANK2 SLC8A2
SHANK2 RBMS2 BCL2L1 USP30 BFAR CCR10 GNA11 FBXO4 NEK9 RAB27A DNAJB2 CA8 GUCA1A ANKRD34B TSR1 CLN8 ANO1 TRPM3 ANP32A CNGB3 HERPUD2 RBM47 GYG2 SNTB1 CNTRL
PPP2R3C HSPE1 AKIP1 TNFRSF1B SPART OCEL1 SMDT1 ARHGAP39 BNC2 NOL12 OR1F1 EPHA8 CDH3 SLAIN1 TTN BRD3 MCTS1 PPM1F SUZ12 ATP1A2 TMEM44 WIPF1 RSPRY1 RSF1 CIC
CCDC85A RELA EPS8 SLC22A7 ACSM3 ABRACL ADORA3 FADS3 KATNAL1 CPSF1 GNA15 CTSL KAT6B CACNA2D1 OLFML3 TRIOBP LRRC49 ANO6 PDE4A SNX32 ANLN TOP3B JAG1 UROS DRP2
GABRB3 CTSB CST1 CENPM DRD2 LRRC4 UEVLD SASH3 APOBEC3D LENEP CYP4F22 TBX18 NUDCD3 ZC3H6 YY1 EREG SAMTOR TENT4B PROCA1 TICAM1 ELANE ATF7IP2 NT5DC4 PLEKHH1 NBPF3

Transcription factor: PRDM9 (PR/SET domain 9)
